Organism: Homo sapiens
Source: KEA3, ARCHS4.coexp library
Content: genes co-expressed with the kinase across public RNA-seq samples

Co-expressed genes (300):
CSF2RB, APAF1, RNF149, MTMR10, SIRPB1, PTPRC, ZC3H11A, UTRN, SIRPB2, PTAR1, CLEC4D, PLXNC1, MED13, MCL1, PLCG2, AHCTF1, DOCK8, NIPBL, VPS13C, UBR2, PKN2, ZNRF2, EVI2B, VCPIP1, NCOA4,
TNFRSF10C, ADGRE3, AKAP13, WIPF1, IRAK3, ZBTB34, SMG1P3, NIBAN1, PCF11, N4BP1, TAOK1, SP1, KCNE3, NUFIP2, EP300, LYN, SYNE3, JMJD1C, HCK, STRN, NAIP, CXCR2, NOTCH2, GPCPD1, ELF1,
DNAJB14, CTSS, DDX17, RBL2, WDR26, GNA13, PLEKHA2, MEFV, TASOR, AFF1, PTBP3, USF3, JAML, MXD1, APOL6, IPMK, ATP11B, CREBRF, USP15, MEGF9, LRRFIP1, SPOPL, KAT6A, IL17RA, TLR1,
RNF169, MPEG1, PTPRJ, NHSL2, MACF1, SMG1, CYTH4, PARP8, HIPK3, FPR2, TMEM170B, CYLD, IQGAP1, FBXL3, STK10, AHNAK, SSH2, BLTP1, PIK3CG, ACTR2, ASH1L, CYP4F3, PPM1A, DNAJC13, ERBIN,
PREX1, KDM7A, P2RY13, FMNL1, LYST, MED13L, MYO1F, PCGF5, ZBTB37, RIPOR2, PTAFR, JAK2, ADCY7, PLXDC2, LPGAT1, AGFG1, BOD1L1, BMP2K, PTPRE, MNDA, ITGAX, IGSF6, CHD2, DMXL2, NR2C2,
XRN1, RIC1, SOS2, KCTD12, USP24, LILRA1, LCP2, FAM8A1, IL6R, CD302, PIK3CA, PCMTD1, RAB11FIP1, STK4, EMB, JAK1, OSBPL8, FOXN2, MAPK14, TACC1, AFTPH, MBNL1, MCTP2, C5AR1, MARF1,
HIPK1, TUT7, TRIP12, CD46, LRRK2, LCP1, DOCK10, DOCK2, MYCBP2, SMARCA2, NFKBIZ, NCOA2, TLR4, PTEN, FRYL, CEP350, CTBS, ARFGEF1, MAP3K3, WDFY3, SORL1, DMXL1, VNN2, RASSF3, TLR2,
CLEC12A, DENND3, PIK3R5, RNF213, DENND4C, N4BP2L2, VPS13D, TGOLN2, RC3H1, IL13RA1, NIN, CHST15, MGAT4A, SPG11, ETS1, MARCHF1, CPD, ACAP2, SETX, SPATA20P1, KMT2C, TEP1, ARHGAP26, TMEM154, DICER1,
SMCHD1, PCNX1, PICALM, TET2, NCF2, IGF2R, CMTM6, RICTOR, PARP14, ARAP1, TRIM38, FGL2, SFT2D2, ELK4, MARCHF8, CR1, SYK, SNX18, ALOX5, ACSL1, LIPN, FCGR2C, DPYD, DOCK5, BIRC6,
SMG1P1, AKNA, CFLAR, EIF4E3, LNPEP, USP34, CPPED1, GLT1D1, GVINP1, OGFRL1, DDX60L, RASSF2, EPB41, MOB1A, FYB1, CAB39, SNRK, AHR, GCA, DOCK11, RPS6KA3, CCR2, TNKS2, VNN3P, ATXN1,
MGAM, NAMPT, VPS13B, ANKRD13A, RESF1, ADGRE2, HERC1, GPRIN3, NR3C1, SLC6A6, PHF3, NUMB, TRANK1, FOSL2, NLRC4, CCR1, AQP9, PPTC7, SLK, STEAP4, CLEC7A, PLBD1, SMAP2, MAP3K5, MTMR3,
CYBB, EDEM3, MAP3K1, UHMK1, TCP11L2, ARHGAP30, PROK2, NFAT5, PIK3AP1, STXBP5, ATXN7, KLF13, SLC12A6, BACH1, FNIP1, ROCK1, ATM, FGR, ZDHHC20, TLR6, TLR8, PHC3, TXNIP, SMCR8, LYZ

Kinase: MAP3K2 (mitogen-activated protein kinase kinase kinase 2)
